TAF2-19829295-ESCS-HUMAN
Homo sapiens, Harmonizome dataset ChEA Transcription Factor Targets 2022

Study: PMID:19829295
Set type: transcription factor
Association: target gene-transcription factor associations from low-throughput or high-throughput transcription factor functional studies
Measurement: association by data aggregation

Genes (1590):
AAAS, ABCA8, ABCC2, ABCC4, ABCC8, ABHD15, ABI3, ACOT11, ACP2, ACTB, ACTL6A, ACTN3, ACY3, ACYP1, ADAMTS14, ADAMTS19, ADAMTS20, ADAMTSL2, ADCK1, ADCY3, ADD2, ADH1C, ADO, ADORA3, ADPRHL1,
ADRA2B, AFF4, AFG2A, AFP, AGBL3, AGL, AHCTF1, AHCY, AHNAK, AIF1L, AIG1, AIM2, AIMP2, AIPL1, ALDH1B1, ALDH1L1, ALDH9A1, ALDOC, ALX3, ALX4, AMT, ANGEL1, ANGPTL2, ANKLE1, ANKRD29,
ANKRD37, ANKRD52, ANKRD9, ANXA7, AP1S1, AP2A1, AP2S1, AP3S1, APBA1, APC2, APOA5, APOBEC3B, APOL5, APOM, APTX, ARAP3, ARHGAP15, ARHGAP20, ARHGAP27, ARHGAP39, ARHGEF18, ARHGEF6, ARHGEF9, ARL14, ARL4D,
ARL6IP5, ARMC9, ARMCX6, ARPC5L, ARRDC5, ARSB, ARSD, ARSJ, ARV1, AS3MT, ASAH2, ASCC3, ASF1B, ASGR1, ASGR2, ASPHD1, ASPHD2, ASXL1, ATAD3C, ATG12, ATG7, ATL3, ATOH8, ATP1A2, ATP1B1,
ATP2B1, ATP2B4, ATP6V1F, ATRNL1, ATXN3, AUP1, AURKA, AUTS2, AVPR1B, AWAT2, AZIN1, AZU1, B3GALT1, B3GNT7, B4GALT3, BAMBI, BARX2, BATF3, BBS2, BBS7, BCAR3, BCAS2, BCAT1, BCKDK, BCL2L13,
BCL2L15, BCL6, BCL6B, BCLAF1, BHMT, BLOC1S1, BMP4, BRD4, BRD8, BRSK1, BSDC1, BTBD16, BTBD17, BTC, BTNL9, C2CD3, C2CD4D, C3, C8B, C9, CA11, CAB39L, CABLES2, CABP2, CACNA1H,
CACNA1I, CADM4, CALCB, CALCOCO2, CALCRL, CALHM1, CALHM2, CAMK1, CAMK2N1, CAMTA2, CAND1, CAPN13, CAPN2, CAPS2, CARD9, CARHSP1, CAV3, CBR4, CBS, CBX6, CCDC148, CCDC159, CCDC24, CCDC27, CCDC70,
CCDC71, CCDC85B, CCDC85C, CCDC87, CCL16, CCL2, CCL3L1, CCL4L1, CCNL2, CCPG1, CCR2, CCR5, CCR7, CD151, CD226, CD300A, CD300LD, CD33, CD48, CD52, CD55, CD79B, CD83, CDC20, CDC42EP5,
CDCA3, CDH11, CDH22, CDH5, CDHR1, CDHR2, CDK12, CDK17, CDKN2A, CDS1, CEACAM1, CEACAM18, CEACAM4, CEBPB, CEL, CELA1, CELA2A, CELF1, CELF5, CENPQ, CEP120, CEP250, CEP72, CERK, CFH,
CFP, CGB3, CHAD, CHCHD10, CHCHD2, CHI3L1, CHKA, CHRNA10, CHRNA3, CHST13, CIB4, CIZ1, CKM, CLCN3, CLCNKA, CLCNKB, CLDN10, CLDN16, CLEC17A, CLEC18B, CLEC2A, CLEC4A, CLEC7A, CLEC9A, CLIC3,
CLNK, CLNS1A, CLPX, CLTA, CLUL1, CLVS2, CMIP, CNOT1, CNTLN, CNTN6, COG7, COL5A3, COLEC10, COMMD1, COPS7A, COQ6, CORIN, CORO6, CORO7, COXFA4, CP, CPB1, CPB2, CPEB2, CPOX,
CPT1C, CPXM2, CREM, CRISP1, CRISP2, CRYAA, CSH2, CSMD1, CSNK2A2, CSRNP3, CSRP3, CT45A3, CTNNA1, CTRB1, CTSB, CTSK, CTU1, CTXN1, CUL1, CUL2, CXCL11, CXCR4, CYB5R3, CYP19A1, CYP2A6,
CYP2W1, CYP4Z1, CYP7B1, CYP8B1, DAPP1, DAXX, DAZ4, DCAF13, DCD, DCLK1, DCLK3, DCTN4, DDIT4, DDRGK1, DDX20, DDX56, DEFB129, DEFB135, DEK, DENND1C, DENND4A, DENND5A, DGAT1, DGKH, DHX15,
DHX16, DHX36, DHX38, DHX58, DHX8, DIRAS1, DKK2, DKK4, DLAT, DLL1, DLST, DMC1, DMRTA2, DNAH5, DNAJB2, DNAJC2, DNAJC22, DNAJC24, DNAJC4, DNAJC9, DNAL1, DNAL4, DNMBP, DNMT1, DNMT3B,
DOC2B, DOCK10, DOCK9, DOK7, DPEP3, DPM3, DPP10, DPP3, DPP8, DPPA4, DPYS, DRC11, DRC12, DRC9, DSCAM, DTNBP1, DUS3L, DUSP4, DVL2, DXO, DYNC2LI1, DYNLL2, DYNLRB2, DYRK4, E2F2,
EBAG9, ECE2, ECHS1, ECM2, EDC4, EDEM1, EDEM3, EDF1, EDN3, EDNRA, EEA1, EFCAB10, EFHD2, EFNA3, EFS, EGFLAM, EHD1, EIF2AK4, EIF2S1, EIF3L, EIF4E1B, EIF4EBP1, EIF4EBP2, EIF4G3, EIF5A,
EIF5A2, ELF3, ELFN1, EMD, EML3, ENC1, ENDOD1, ENDOU, ENPP7, ENTPD1, EPC1, EPHA10, EPN1, EPPK1, ERAP1, ERI1, ERI2, ESCO2, ESRRG, ETFB, ETHE1, ETV1, EVX2, EXTL2, EYA4,
EYS, FABP12, FADD, FADS1, FAIM2, FAM120C, FAM149A, FAM167B, FAM171A1, FAM184A, FAM184B, FAM20A, FAM43A, FAM53A, FAM53B, FAM81B, FARSB, FASLG, FASTKD5, FBF1, FBN2, FBN3, FBXL4, FBXL5, FBXO4,
FBXO42, FBXW7, FCHSD2, FCRLB, FEZF2, FFAR3, FGF11, FGF13, FGF5, FGFBP2, FHL3, FIGLA, FIGNL2, FKBP15, FKBP3, FKBP6, FLI1, FLNB, FMNL3, FN1, FNBP1, FNDC5, FOSL2, FOXB2, FOXD4L3,
FOXE1, FOXF1, FOXL1, FOXN4, FOXP4, FRG2, FSD2, FUCA1, FUT3, FUT6, FXR2, FZD7, G0S2, G3BP1, GAB3, GABRA1, GABRA6, GADD45GIP1, GALK1, GALNT13, GALNT2, GALR3, GAMT, GARNL3, GARS1,
GAS2L2, GATAD2B, GATC, GBP6, GCDH, GDF11, GDF15, GDPD4, GEMIN6, GEMIN7, GET4, GFM1, GGA2, GGCX, GGT1, GGTA1, GIGYF1, GIGYF2, GIPC2, GJB3, GJB6, GJC1, GJD2, GK5, GLB1L,
GLI1, GLTP, GLYCTK, GMFB, GMNN, GMPR, GNAZ, GNB2, GNGT1, GNL2, GOLGA6B, GORASP1, GOT1, GP5, GPA33, GPAT2, GPD1, GPHN, GPR146, GPR157, GPR183, GPR21, GPR26, GPR39, GPR6,
GPR68, GPR82, GPR84, GPSM2, GRAMD1A, GRAMD1C, GRHL2, GRHPR, GRIA2, GRID1, GRID2, GRIN2D, GRK6, GRWD1, GSC, GSDMB, GSDMC, GSK3B, GSX2, GTPBP2, GUCY2C, GUK1, GZF1, HABP2, HAL,
HAPLN4, HAVCR2, HBA1, HBB, HCRTR2, HDAC6, HEATR4, HEPACAM, HESX1, HEXIM1, HHIPL1, HIP1, HIPK1, HLA-DMB, HLA-DPA1, HLX, HMBS, HMGB1, HMGB4, HMOX1, HMOX2, HNF4A, HNRNPA1L2, HNRNPL, HNRNPR,
HOMEZ, HOXA13, HOXA2, HOXA5, HOXB13, HOXB2, HOXB3, HOXC5, HOXD3, HOXD9, HPS3, HPS4, HS6ST1, HSD17B7, HSDL1, HSFX2, HSPA6, HSPA9, HTN3, HTR2A, HTR2C, HTR3C, HYAL2, ICMT, IDI1,
IFFO1, IFI27L2, IFI6, IFIH1, IFNA2, IFNA5, IFT70A, IFT88, IGFBP1, IGSF11, IKZF3, IKZF4, IL17B, IL17RE, IL1B, IL32, IL4, IL6, ILDR2, INPP5K, IP6K1, IRAK1, IRAK1BP1, IRAK2, IRF1,
IRF8, IRF9, IRX5, IRX6, ISCA1, ISY1, ITGA10, ITGA11, ITGA8, ITGAV, ITGB2, ITIH4, ITPA, ITPK1, ITPR1, ITPRIPL1, IWS1, JAKMIP2, JAM2, JARID2, JMJD6, JPH2, JUND, KCND2, KCNF1,
KCNH1, KCNJ4, KCNK15, KCNK18, KCNK6, KCNK9, KCNS2, KCNT2, KCNV2, KDM5A, KHDRBS1, KHK, KIF2A, KIFC3, KIR2DS4, KIR3DL2, KISS1, KLC3, KLHDC7A, KLHDC8A, KLHL11, KLHL28, KLHL5, KLK1, KLK5,
KLRG1, KPNA3, KPNA6, KPRP, KREMEN2, KRT10, KRT14, KRT15, KRT222, KRT24, KRT31, KRT34, KRT39, KRT6B, KRT71, KRT77, KRT78, KRT85, KRT86, KRTAP13-3, KRTAP19-1, KRTAP2-4, KRTAP20-3, KRTAP21-1, KRTAP21-3,
KRTAP22-2, KRTAP3-1, KRTAP3-2, KRTAP4-1, KRTAP4-9, KRTAP5-3, KRTAP5-8, KRTAP9-4, KYNU, L2HGDH, LAIR2, LALBA, LAMC1, LAMC3, LARP4B, LCE1F, LCE2C, LCE3B, LCE6A, LCN2, LDLRAD1, LEMD2, LENG8, LEP, LETM1,
LGALS13, LGALS14, LGALS2, LGALS3BP, LGI4, LGR6, LHX6, LHX8, LILRB2, LIMS1, LIX1, LLGL2, LMNB2, LMOD2, LNPEP, LONP2, LOXL4, LPAR5, LRIT2, LRP2, LRP8, LRRC15, LRRC36, LRRC37B, LRRC4B,
LRRC8D, LRRFIP1, LSG1, LSP1, LUZP1, LY6D, LY6G5C, LY86, LYPD5, LYPD6B, LYZL2, LZTFL1, MAB21L2, MAEA, MAFB, MAGEA11, MAGIX, MAGOHB, MAML1, MAN1B1, MAN2A2, MAP1A, MAP1LC3C, MAP2K1, MAP3K11,
MAP4K5, MAPK14, MAPK8, MAPK8IP3, MAPKAPK5, MAPRE3, MAS1L, MAST1, MAST4, MAZ, MB, MBD3L2, MBD3L4, MBD5, MBL2, MBOAT7, MC4R, MCHR1, MCM2, MCOLN2, MCOLN3, MCRS1, MDH2, MDK, MED4,
MED9, MEF2C, MEGF6, MELTF, METTL14, MEX3D, MFAP2, MFAP3L, MIA2, MIA3, MIB1, MIB2, MIXL1, MLX, MLXIPL, MMP13, MMP19, MMRN2, MNT, MNX1, MOB2, MON2, MORF4L2, MORN3, MOSPD2,
MOXD1, MPV17L, MRGPRF, MRM1, MRPL18, MRPL27, MRPL4, MRPL55, MSRB2, MT3, MTCH1, MTFMT, MTFR1, MTMR4, MTRR, MTUS1, MTX1, MUC12, MUC13, MUC17, MUC4, MUL1, MUSK, MVP, MXD3,
MYCN, MYD88, MYF6, MYH9, MYL1, MYO3B, MYO6, MYOM3, MYOT, MYOZ1, N4BP2L1, NAA20, NACC1, NADK, NAIF1, NAPG, NAT9, NBL1, NCEH1, NCK1, NCR1, NDUFA10, NDUFA7, NDUFA9, NDUFS8,
NEBL, NEIL3, NEK7, NEURL2, NEUROG1, NFASC, NFE2L3, NFKBIA, NFRKB, NHERF2, NHLRC1, NHSL2, NICN1, NIPA1, NKAIN1, NKG7, NKPD1, NKX2-1, NKX2-3, NKX6-3, NLGN2, NLGN3, NLRP6, NME6, NMT1,
NMUR1, NPC1L1, NPFF, NPPA, NPPB, NPRL2, NR2C2AP, NRBP2, NRG3, NRL, NRXN2, NSF, NSMCE1, NSUN4, NSUN7, NT5DC2, NTN3, NTRK3, NUDT6, NUMBL, NUP153, NUP214, NUP35, NXT1, OCEL1,
ODF1, OLFML1, OLIG1, OLIG3, OPA1, OR10A7, OR10G9, OR10J5, OR10W1, OR12D3, OR1A1, OR1E1, OR1I1, OR1J4, OR1Q1, OR2A4, OR2AG1, OR2J3, OR4L1, OR51D1, OR51G1, OR51S1, OR5D13, OR5I1, OR5T1,
OR6C3, OR6Y1, OR8U8, ORMDL3, OSBPL2, OSBPL9, OVCH2, PABPC1, PACS1, PAGE1, PAGE2, PAIP2, PALLD, PAQR7, PARP11, PARS2, PATE3, PAX9, PBRM1, PBX3, PCBD1, PCCB, PCDH9, PCDHA3, PCDHA5,
PCDHB12, PCDHB7, PCDHGA5, PCDHGB7, PCDHGC4, PCGF1, PCID2, PCP4, PCYOX1, PDCD4, PDE4A, PDE6B, PDE8B, PDGFD, PDGFRL, PDK2, PDLIM4, PDLIM5, PDZRN4, PECAM1, PEPD, PF4, PGD, PGK2, PGLYRP1,
PGLYRP3, PGRMC1, PHF12, PHF20, PHF21A, PHGDH, PHLDB1, PI4K2A, PIGQ, PIK3C2B, PIK3R1, PIK3R2, PIM1, PIN1, PKD1, PKDCC, PKIG, PLA2G4E, PLA2G7, PLAGL2, PLAUR, PLCH2, PLCL2, PLCXD2, PLEKHA3,
PLEKHM2, PLEKHO2, PLIN3, PLOD1, PLP1, PLSCR3, PLXNB3, PLXND1, PM20D1, PMF1, PMPCA, PNLIPRP2, PNMA1, PNPLA2, POC1A, PODXL2, POFUT3, POLB, POLD2, POLR1B, POM121C, POMGNT1, POP7, POSTN, POTEH,
POU3F3, PPEF2, PPFIA3, PPIL1, PPIP5K1, PPM1B, PPP1CB, PPP1R12C, PPP1R14B, PPP1R14D, PPP1R15B, PPP1R3E, PPP2R2C, PPP2R5C, PRC1, PRDM13, PRDM16, PRDM4, PRDX1, PRELID2, PRF1, PRKCD, PRMT6, PROC, PROP1,
PROZ, PRPF38B, PRPSAP1, PRR16, PRR7, PRSS1, PRSS16, PRSS2, PRSS27, PRSS53, PSG1, PSMB2, PSMB3, PSMD10, PSMD5, PSME2, PSPN, PTAR1, PTGES, PTGIR, PTMS, PTPMT1, PTPN21, PTPN5, PTPN7,
PTPRK, PUM1, PWP1, PWWP2A, PXK, PYDC2, PYHIN1, PYROXD2, QRFPR, RAB11A, RAB30, RAB3C, RAD17, RAD9A, RADIL, RALGPS2, RAP1B, RAPGEF1, RASA4, RASGRP2, RASSF9, RBM17, RBM27, RBM4, RBX1,
RCC2, RCN2, RCOR1, RECK, REG3A, RENBP, RERG, RFK, RFTN2, RFX8, RGL2, RGL3, RGMB, RGPD3, RGR, RGS1, RHBDL2, RHEBP1, RIMBP3C, RIPK4, RLN1, RLN2, RLN3, RNASE10, RNASE6,
RNASEH2A, RNASEL, RNF10, RNF111, RNF148, RNF152, RNF220, RNF41, ROBO4, ROM1, ROR2, RORA, RPF2, RPL10A, RPL14, RPL18, RPL3, RPL7L1, RPLP0, RPP14, RPS29, RPS4X, RRP8, RSAD1, RUNDC1,
RUSC2, RWDD1, RXFP1, RYK, S100A5, S100A7, S100A8, S1PR4, SACK1D, SAMD12, SAMD7, SAMD9L, SAMHD1, SAP30, SAP30L, SCAMP1, SCAMP3, SCN1B, SCN4A, SCN5A, SCN7A, SCNN1G, SCOC, SDC1, SDC2,
SDHB, SDR16C5, SDSL, SEC11A, SEC16B, SELE, SELENBP1, SEMA3D, SEMA3F, SEMA4D, SEMA5B, SEMA7A, SERPINA11, SERTAD1, SESTD1, SEZ6L2, SFMBT1, SFTPB, SFXN2, SFXN4, SGCD, SGCG, SGIP1, SH2D3A, SH3BP1,
SHC1, SHC2, SHD, SHQ1, SIGLEC1, SIM1, SIRPA, SIRT1, SIRT3, SIRT5, SKI, SLA2, SLAIN1, SLAIN2, SLAMF7, SLC11A1, SLC15A1, SLC16A4, SLC17A4, SLC17A8, SLC1A1, SLC1A5, SLC22A10, SLC22A14, SLC22A25,
SLC23A3, SLC25A22, SLC25A34, SLC25A38, SLC25A40, SLC25A42, SLC29A2, SLC30A2, SLC30A3, SLC30A9, SLC35A5, SLC35F2, SLC35H1, SLC36A2, SLC38A2, SLC39A4, SLC41A3, SLC46A1, SLC4A7, SLC4A9, SLC5A11, SLC6A12, SLC6A3, SLC6A4, SLC7A1,
SLC9A3, SLCO1B3, SLCO2A1, SLCO4C1, SLITRK2, SLPI, SMARCB1, SMARCD2, SMCP, SMG5, SMR3A, SNF8, SNIP1, SNRNP25, SNRNP70, SNX33, SOCS2, SOCS6, SOD1, SOHLH2, SOSTDC1, SOX10, SOX13, SOX5, SPATA24,
SPATS1, SPATS2L, SPDYA, SPEF1, SPEM1, SPINK9, SPOCK2, SPPL2A, SPRR2D, SREBF1, SRFBP1, SRGN, SRRM3, SRRM4, SSNA1, SSTR2, ST3GAL2, ST3GAL3, ST3GAL5, ST3GAL6, ST6GALNAC4, ST6GALNAC6, ST8SIA1, STAT3, STAU2,
STC2, STH, STK24, STK40, STOM, STRC, STUB1, SULF2, SULT6B1, SUMF1, SUMO1, SUPV3L1, SVEP1, SYCP2, SYNGR4, SYT11, TAAR8, TAF7L, TAGLN3, TALDO1, TAOK1, TAOK2, TAP1, TAS1R2, TAS2R7,
TBC1D12, TBC1D14, TBC1D3B, TBC1D9B, TBCCD1, TBX21, TCEA3, TCEAL3, TCF4, TDRD3, TFCP2, TFE3, TFEB, TG, TGFBRAP1, TGIF2LX, TGM2, TGM7, TH, THBD, THRB, THSD4, TIAL1, TIMM8A, TLR3,
TLR6, TLR8, TLR9, TLX1, TM2D1, TM9SF2, TMBIM4, TMCO1, TMCO2, TMEM11, TMEM129, TMEM150A, TMEM150C, TMEM163, TMEM17, TMEM170A, TMEM174, TMEM177, TMEM185B, TMEM190, TMEM192, TMEM202, TMEM208, TMEM222, TMEM233,
TMEM278, TMEM59L, TMOD1, TMPRSS4, TMPRSS6, TMPRSS9, TMT1A, TMUB1, TNFRSF10B, TNFSF4, TNIP1, TNKS2, TOE1, TOR1AIP2, TP53BP2, TPCN2, TPH1, TPP1, TPP2, TPPP, TRA2A, TREH, TREX2, TRH, TRIM13,
TRIM22, TRIM38, TRIM54, TRIM55, TRIM59, TRL-AAG2-1, TRMT11, TROAP, TRPS1, TRPV6, TSC22D1, TSLIG1, TSPAN12, TSPAN14, TSPAN16, TSPAN8, TSPO2, TSPYL1, TSSK2, TSTD1, TTC17, TTC27, TTC33, TTLL4, TUBA8,
TUBB2B, TYK2, UBASH3A, UBE2B, UBE2C, UBE2I, UBE2L6, UBE2T, UBQLN1, UBTD2, UBXN11, UBXN4, UCN3, UCP1, UGT8, UHRF1, UIMC1, ULK2, UPK1A, UPK1B, UQCR11, UQCRC1, USP1, USP44, USP49,
USP5, UTF1, UTS2, VAC14, VAMP4, VAMP5, VAPA, VARS1, VGLL3, VIM, VKORC1L1, VPS13B, VPS18, VPS28, VPS33A, VPS8, VSIG2, VSTM2L, VWA2, VWA5B1, VWCE, WASF2, WBP2, WDR24, WDR47,
WDR49, WDR83, WDR89, WFDC5, WFIKKN2, WIPF1, WNT11, WTIP, XKR8, XPO1, YBX1, YIPF1, YIPF5, ZBED11, ZBTB20, ZBTB22, ZBTB3, ZBTB33, ZC3H12C, ZC3H13, ZC3H15, ZCCHC12, ZCCHC3, ZDHHC14, ZFP36L2,
ZFPM1, ZFYVE28, ZKSCAN4, ZMYM6, ZNF114, ZNF117, ZNF135, ZNF157, ZNF175, ZNF177, ZNF222, ZNF250, ZNF256, ZNF30, ZNF318, ZNF324, ZNF358, ZNF385A, ZNF391, ZNF396, ZNF416, ZNF45, ZNF454, ZNF469, ZNF493,
ZNF507, ZNF525, ZNF558, ZNF57, ZNF571, ZNF625, ZNF628, ZNF684, ZNF732, ZNF793, ZNF80, ZNF808, ZNF93, ZSCAN23, ZYG11A
